# submandibular salivary gland formation

Organism: Rattus norvegicus
Source: Gene Ontology annotations
Aspect: biological process
Evidence codes: IEP expression pattern; ISO sequence orthology

The developmental process pertaining to the initial formation of a submandibular salivary gland. This process begins with a thickening of the epithelium next to the tongue and ends when a bud linked to the oral surface is formed.

Genes annotated directly (2):
- Cdc42 (cell division cycle 42): involved in, IEP PMID:18784978
- Fgf10 (fibroblast growth factor 10): acts upstream of or within, ISO

Identifier: GO:0060661
Parent terms: is a anatomical structure formation involved in morphogenesis; part of salivary gland morphogenesis
